H2AC6 (Homo sapiens): relations recorded in MSigDB transcription factor motif sets

H2AC6 has its expression controlled by HOXA5; POU2F1; POU3F2.